DNA strand exchange activity
Escherichia coli K-12, Gene Ontology annotations

Catalysis of the identification and base-pairing of homologous sequences between single-stranded DNA and double-stranded DNA.

Identifier: GO:0000150
Synonyms: recombinase activity
Parent terms: is a catalytic activity, acting on DNA
Aspect: molecular function
Evidence codes: IBA biological aspect of ancestor; IEA electronic annotation; IMP mutant phenotype

Genes annotated directly (6):
- yagL (resolvase-like catalytic domain-containing protein YagL): enables, IEA
- pinR (putative site-specific recombinase): enables, IEA; IBA
- ybcK (putative recombinase YbcK): enables, IEA; IBA
- pinE (site-specific DNA recombinase): enables, IMP PMID:6310572; IEA; IBA
- pinQ (putative recombinase PinQ): enables, IEA; IBA
- recA (DNA recombination/repair protein RecA): enables, IBA
